Organism: Drosophila melanogaster
Source: Alliance of Genome Resources curated wild-type expression

Genes expressed here (5):
- Hmx (H6-like-homeobox): (embryonic stage 13, RNA in situ) PMID:11091080; (embryonic stage 15, RNA in situ) PMID:11091080; 1 more
- oc (ocelliless): (embryonic stage 6, RNA in situ) PMID:15385159; (embryonic stage 7, RNA in situ) PMID:15385159
- sog (short gastrulation): (embryonic stage 10, RNA in situ) PMID:11731450
- tll (tailless): (embryonic stage 7, RNA in situ) PMID:15385159; (embryonic stage 6, RNA in situ) PMID:15385159
- toy (twin of eyeless): (embryonic stage 9, RNA in situ) PMID:10198632; (embryonic stage 10, RNA in situ) PMID:10198632; 3 more

Further genes annotated to more specific terms (3):
- dpn (deadpan)
- so (sine oculis)
- svp (seven up)

Structure: protocerebrum primordium
A(n) primordium that develops into some embryonic protocerebrum.
Identifier: FBbt:00005549
Parent terms: is a developing embryonic structure; is a primordium; is a anterior ectoderm derivative; part of central brain primordium
Child terms with annotated genes: anterior protocerebral neuroblast (1); central protocerebral neuroblast (3); posterior protocerebral neuroblast (4)
